# Rhou

Organism: Mus musculus
Source: miEAA, miRTarBase mature

microRNAs (6):
mmu-miR-466l-5p, mmu-miR-199a-5p, mmu-miR-466d-5p, mmu-miR-7b-5p, mmu-miR-466i-5p, mmu-miR-466k
